acetate CoA-transferase activity
Saccharomyces cerevisiae S288C, Gene Ontology annotations

Catalysis of the reaction: an acyl-CoA + acetate = a carboxylate + acetyl-CoA.

Identifier: GO:0008775
Parent terms: is a CoA-transferase activity
Aspect: molecular function
Evidence codes: IBA biological aspect of ancestor; IDA direct assay; IEA electronic annotation

Genes annotated directly (1):
- ACH1 (acetyl-CoA hydrolase): enables, IDA PMID:19298859; IEA; IBA
